Disease: cardiomyopathy, dilated, 100
Species: Homo sapiens
Database: GenCC gene-disease validity submissions
Identifier: MONDO:0859381

Genes (1):
- VEZF1 (vascular endothelial zinc finger 1): limited (autosomal dominant, Ambry Genetics); limited (autosomal dominant, Labcorp Genetics (formerly Invitae)) PMID:36657711

Shown not to apply (1):
- VEZF1 : no known disease relationship (autosomal dominant, ClinGen) PMID:8035792 PMID:31911272
